PD169107
Homo sapiens, Probes & Drugs

Targets (4):
- F2 (coagulation factor II, thrombin): biochemical pActivity 6.1
- PRSS1 (serine protease 1): biochemical pActivity 7.55
- PRSS2 (serine protease 2): biochemical pActivity 7.55
- PRSS3 (serine protease 3): biochemical pActivity 7.55
